Organism: Mus musculus
Source: Enrichr library JASPAR PWM Mouse 2025
Set type: genes with a predicted binding motif of a transcription factor near the promoter
Resource: https://jaspar.elixir.no/

Genes (2499):
4833439L19Rik, A1cf, Aadac, Aadacl2, Aadacl3, Aadacl4, Aars1, Abca6, Abca8b, Abcb11, Abcb1b, Abcb5, Abcc2, Abcc4, Abcc9, Abcd4, Abhd10, Abhd13, Abhd14b, Abhd16a, Abitram, Abl2, Acaa1a, Acad10, Acad11,
Acad9, Acbd5, Accsl, Acod1, Acot1, Acot13, Acrbp, Acsm3, Acsm4, Actbl2, Actl6a, Actl6b, Actl9, Actr3b, Actr5, Actrt1, Actrt3, Adad2, Adam20, Adam29, Adam7, Adamts20, Adcy5, Add3, Adgrf3,
Adgrf5, Adgrg4, ADH1B, Adh7, Adm2, Aga, Agbl2, Agl, Agmo, Agr2, Agxt, Ahdc1, Ahsg, Aifm3, Ak1, Ak4, Akap11, Akap13, Akap5, Akap9, Aknad1, Akr1b10, Akt1s1, Akt2, Aldh3b2,
Aldh7a1, Aldob, Alpk3, Alyref, Ambn, Ambp, Ambra1, Ampd1, Anapc15, Anapc7, Ankrd13a, Ankrd22, Ankrd34b, Ankrd37, Ankrd40, Ankrd44, Ankrd45, Ankrd46, Ankrd54, Ankrd65, Anks4b, Ankub1, Ano3, Antxrl, Anxa10,
Anxa11, Anxa13, Anxa4, Aoc1, Aox1, Ap1b1, Ap2m1, Ap4e1, Apba3, Hap1, Apex1, Apob, Apobec1, APOBEC3H, Apoc4, Apol7a, Aqp4, Araf, Arap2, Arfgap1, Arfgef3, Arfip1, Arhgap12, Arhgap28, Arhgap29, Arhgap6,
Arhgap9, Arhgef12, Arhgef16, Arhgef33, Arhgef6, Arid4a, Arid5b, Ark2c, Arl14ep, Arl9, Armc12, Arpc2, Arsg, Arsj, Artn, As3mt, Asb12, Asb5, Ascl3, Asdurf, Asf1a, Ash2l, Asns, Aspscr1, Atcay,
Atf4, Atg13, Atg14, Atg4b, Atg4c, Atm, Atosa, Atp10b, Atp11c, Atp13a5, Atp23, Atp5mc2, Atp5mk, Atp6v1e1, Atp6v1h, Auh, Aurkaip1, B3galt2, B3gnt6, B4galt4, B4galt7, Baat, Bace1, Bank1, Bbln,
Bbox1, Bbs1, Bcl11b, Bcl2a1a, Bcl2l14, Bcl2l15, Bcl6, Bco2, Bdh1, Bdp1, Bend5, Bfar, Bhmt, Bicdl2, Birc2, Bloc1s4, Blvrb, Blzf1, Bmp10, Bmp5, BOD1L2, Bola3, Borcs8, Bpifa1, Bpifa3,
Bpnt1, Brca2, Brcc3, Brd8, Brdt, Brf2, Brinp3, Brip1, Brix1, Brk1, Brms1l, Bsx, Btbd10, Btbd16, Btbd6, Btn1a1, Bub1, Bub3, Bud13, C1qtnf1, C1qtnf7, C1QTNF9B, C1ra, C1s1, C3ar1,
C4a, C4bp, Ca2, Cabin1, Cabp5, Cabs1, Cacnb3, Calb1, Calcoco2, CALML5, Caln1, Camk4, Capn13, Capstert, Capza1, Capza2, Casp12, Casp8ap2, Castor1, Catsperb, Catsperh, Cav1, Cav3, Cbfa2t2, Cbln2,
Cbr1, Cbx1, Ccar1, Ccar2, Ccbe1, Ccdc107, Ccdc172, Ccdc174, Ccdc188, Ccdc22, Ccdc25, Ccdc28a, Ccdc3, Ccdc57, Ccdc61, Ccdc66, Ccdc68, Ccdc73, Ccdc77, Ccdc91, Ccdc93, Ccdc97, Ccer1, CCL21, CCL23,
Ccl7, Ccl8, Ccnb1ip1, Ccndbp1, Ccnh, Ccnyl1, Ccr1, Cct3, Cd101, Cd209a, Cd209b, Cd300lf, Cd300lg, Cd48, Cd79a, Cdc14a, Cdc25c, Cdc37, Cdc45, Cdc5l, Cdc6, Cdca8, Cdh10, Cdh12, Cdh13,
Cdh15, Cdh19, Cdk14, Cdk18, Cdk5rap1, Cdkl4, Cdr2, CDY2A, CEACAM21, Cebpz, Cela3a, Cenpa, Cenpc1, Cenpv, Cep128, Cep250, Cep78, Cers1, Cers6, Ces1g, CES2, CES3, Ces4a, Cetn3, Cfap107,
Cfap126, Cfap20dc, Cfap263, Cfap58, Cfap73, Cfap96, Cfh, Cfhr1, Cgrrf1, Chad, Chaf1a, Chchd2, Chchd2l2, Chchd4, Chchd5, Chchd6, Chd1, Chd9, Chia1, Chn1, Chordc1, Chrm2, Ciao2b, Ciita, Cilk1,
Cimap3, Cipc, Ciroz, Ckap2, Ckap5, Cks1b, Clasp1, CLCA4, Cldn16, Cldn17, CLDN34, Cldn8, Cldnd2, Clec10a, CLEC18C, Clec1b, Clec2d, Clec3a, CLEC4C, Clec4d, Clec5a, Clec9a, Clpp, Clrn1, Clrn2,
Clrn3, Clstn1, Clta, Clu, Cluh, Clxn, Cmc4, Cmklr2, Cmtm6, Cmtr1, Cnbd2, Cnep1r1, Cnga1, Cnnm3, Cnot10, Cnot11, Cnot6, Cnrip1, Cntn6, CNTNAP3C, Coa4, Cog1, Cog3, Col13a1, Col4a5,
Col5a2, Colec10, Colec11, Colec12, Colq, Commd1, Commd2, Copa, Copb2, Copg1, Cops2, Cops3, Cops4, Coq2, Coq3, Coq8b, Corin, Coro1a, Cox15, Cox17, Cox5a, Cox6a1, Cox7b2, Cpa2, Cpeb4,
Cplane2, Cpne2, Cpne4, Cpsf3, Cpsf6, Cpvl, Creb3l2, Crebrf, Crebzf, Cripto, CRIPTO3, Crisp1, Crisp3, Crnn, Crot, Crtam, Crybb1, Crygb, Cryz, Csn1s1, Csnk2a2ip, Csrp1, Cst3, CST9L, Csta1,
Cstf2t, Cstf3, Cstl1, Cstpp1, CT45A10, CTAG1B, Ctbs, Ctla4, Ctnnd1, Ctps2, Ctr9, Ctrb1, Ctsa, Ctse, Ctsg, Ctso, Ctss, Ctxnd1, Cul5, Cul9, Cutc, Cwc22, Cwf19l1, Cxcl10, Cxcl3,
Cxcr1, Cxcr5, Cxxc1, Cyb5a, Cyb5r1, Cylc1, Cyp20a1, CYP2C18, CYP2J2, CYP3A5, Cyp4b1, CYP4F12, CYP4F2, Cyp4v3, Czib, D630045J12Rik, Dalrd3, Dand5, Dapk3, Dapl1, Dbr1, Dcn, Dcp1a, Dcp2, Dctn4,
Dcun1d1, Dcx, Ddb2, Ddi1, Ddo, Ddx11, Ddx18, Ddx39a, Ddx3y, Defa6, DEFB105B, DEFB107A, DEFB110, DEFB113, DEFB116, DEFB121, DEFB125, DEFB132, DEFB136, Denr, Depdc1a, Des, Dgat2l6, Dgkb, Dhdds,
Dhfr, Dhrs2, Dhrs7, Dhrs7c, Dhx16, Dis3l2, Dkk1, Dlec1, Dmac2, Dmap1, Dmd, Dmrta1, Dmtf1, Dna2, Dnaaf3, Dnaaf6, Dnah12, Dnah14, Dnah8, Dnaja1, Dnajb13, Dnajb2, Dnajc10, Dnajc17, Dnajc18,
Dnajc24, Dnajc28, Dnase2a, Dnase2b, Dnph1, Dntt, Dock3, Dolpp1, Dpep2, Dpep2nb, Dph6, Dpp10, Dppa2, Dppa3, Dpysl5, Drc11l, Drc7, Drc8, Drd3, Drosha, Dscam, Dscaml1, Dsg1a, Dsg4, Dtd2,
Dthd1, Dtymk, Dus3l, Dusp21, Dusp28, Dut, Dux, Dync1i2, Dync2i2, Dynlrb1, DYNLT1, DYNLT2, Dynlt2b, Dynlt5, Dytn, Dzank1, E2f4, E2f5, E2f6, Ear3, Ebag9, Ebpl, Ecd, Ech1, Eci1,
Eci2, Edn1, Eef2, Efcab10, Efcab7, Egr1, Ehf, Eid1, Eid2, Eid2b, Eif1ax, Eif2ak3, Eif2d, Eif3e, Eif3l, Eif4a2, Eif4a3, Eif4ebp3, Eif4enif1, Eif5, Elapor2, Ell2, Elmod2, Eloc, Elof1,
Elp3, Emc2, Eme1, Eml1, Eml4, Eml6, Emx2, Enam, Endod1, Ensa, Entpd4, Entpd7, Eny2, Epb42, Epc1, Epcip, Epgn, Epha10, Epha3, Ephb3, Eps8, Epsti1, Epyc, Eqtn, Erbb4,
Ercc5, Erich1, Erich5, Erlin2, Ermap, Ermard, Erp27, Errfi1, Esr1, Etfbkmt, Evi5, Evx1, Exd2, Exo1, Exoc3, Exosc4, Exosc9, Eya1, F8, Fabp1, Fabp2, Fabp3, Fabp6, Faim, Fam117a,
Fam117b, Fam120b, Fam131c, Fam13a, Fam13c, Fam149b, Fam151b, Fam177a, Fam222b, Fam228b, Fam234b, Fam32a, Fam3b, Fam81b, FAM9B, Fanci, Fancl, Far2, Farsa, Farsb, Fastkd3, Fbxl12, Fbxl4, Fbxo34, Fbxo43,
Fbxo9, Fbxw20, Fcer1a, Fchsd2, Fdcsp, Fer, Fer1l5, Fgd4, Fgf10, Fgf5, Fgfbp1, Fgfr1, Fggy, Figla, Fkbp5, Fkbp8, Fktn, Flg2, Flrt2, Fmo1, Fmo3, Fmo4, Fnbp4, Fosl2, Foxc2,
Foxk1, Foxn3, Fpr2, Frat1, Frmd4a, Frmd7, Frmpd2, Fsbp, Fshr, Fuca1, Fundc2, Fut8, Fyb1, Fyb2, Fyn, Fyttd1, Fzr1, Gabarapl1, Gabra6, Gadd45gip1, Gal3st3, Galm, Galnt2, Gap43, Gast,
Gba1, Gbp2, Gbp4, Gbp6, Gcc2, Gcfc2, Gcg, Gclm, Gcnt1, Gdap1, Gdap1l1, Gdi1, Gdnf, Gdpd4, Get1, Gfap, Gfm2, Ggcx, Ggt5, Ghr, Ghrh, Gimap1, Gimap4, Gimap5, Gimap6,
Gimap7, Gimd1, Ginm1, Gins3, Gja10, Gjb1, Gje1, Gkn1, Glb1, Glipr1l1, Glipr1l2, Glipr2, Glo1, Glod4, Glra2, Glrb, Cycs, Gm14569, Gmnc, Gna12, Gnat3, Gnb5, Gnl2, Gnpnat1, Golga3,
Golt1a, Gp6, Gp9, Gpa33, Gpatch3, Gpc5, Gper1, Gpld1, Gpm6a, Gpn1, Gpr141, Gpr142, Gpr149, Gpr156, Gpr18, Gpr21, Gpr22, Gpr34, Gpr37, Gpr83, Gpr87, Gprc5d, Gpsm2, Gpx1, Gpx4,
Greb1, Grin3b, Gripap1, Grk2, Grm5, Grpr, Grxcr2, Gsdma, Gsdmc, Gsdme, Gspt2, Gstk1, Gstm1, Gstm3, Gstp1, Gsx1, Gtf2e1, Gtf2e2, Gtf2h4, GTF2IRD2B, Gtpbp2, Gtsf1, Gucy2c, Gucy2f, Gzmb,
Gzmk, H13, H1f1, H2ab2, H2ac4, H2al3, H2ap, H2bc13, H2bc4, H3-4, H4C15, Hao2, Hapln1, Hapln2, Harbi1, Haus3, Havcr1, Hbq1a, Hbs1l, Hc, Hcfc2, Hdac3, Hdac7, Hdac9, Hdgf,
Hdhd5, Heatr3, Heatr5a, Hebp1, Heca, Hectd3, Helq, Hemgn, Hemk2, Heph, Herc6, Hexa, Hjurp, Hjv, HLA-DMB, Hmgcll1, Hmgcr, Hmgcs1, Hmgxb4, Hmmr, Hnf1a, Hnf4g, Hnrnpc, Hnrnph2, Hormad2,
Hoxb3, Hoxb8, Hoxc12, Hpgd, Hps5, Hps6, Hrnr, Hsbp1l1, Hsd17b3, Hsd3b1, Hspb1, Hspb6, Hspe1, Htatsf1, Ibsp, Ica1l, Idh3a, Idi2, Idua, Ifi211, Ifi35, Ifna7, Ifnar2, Ifngr1, Ift27,
Ift56, Ift80, Igsf8, Ikzf2, Il18, Il1rapl1, Il21, Il22ra2, Il25, Il2ra, Il33, Il5, Ilf2, Immt, Impa1, Impg2, Ing3, Inhca, Inka2, Inpp4a, Insig2, Insl5, Ints14, Ints3, Ipcef1,
Ipmk, Iqcf1, Iqcf6, Iqcg, Iqcj, Iqcm, Iqub, Irag2, Irak1bp1, Irf2bp1, Irf5, Irf9, Isca1, Isg15, ISOC2, Isx, Itgad, Itgal, Itgb1bp1, Itgbl1, Itih4, Itk, Itm2a, Itpkb, Ivd,
Izumo3, Jade1, Jarid2, Jchain, Jhy, Jkamp, Kbtbd6, Kbtbd7, Kbtbd8, Kcna7, Kcnab3, Kcne1, Kcnh8, Kcnj1, Kcnmb3, Kctd1, Kctd11, Kctd18, Kctd20, Kctd4, Kctd6, Kdelr2, Kdm1b, Kdm5d, Kera,
KHDC1L, KIAA0825, KIAA1958, Kif14, Kif18a, Kif20a, Kif2c, Kif4-ps, KIR2DL4, Kiss1, Klb, Klf17, Klhdc8b, Klhdc9, Klhl24, Klhl31, Klhl32, Klhl6, Klk1, Klk14, Klk6, Klkb1, Klrb1, Klrc1, Klrd1,
Klrg1, Klrk1, Kntc1, Kpna1, Kprp, KRABD1, Krr1, Krt2, Krt24, Krt32, Krt33a, Krt39, KRTAP10-11, KRTAP13-3, Krtap26-1, Krtap29-1, Krtap3-3, KRTAP4-3, KRTAP4-5, Krtap5-2, Kti12, Kxd1, Kynu, L3mbtl4, Lair1,
Lama2, Lama4, Lancl2, Larp4b, Larp7, Lce1m, Lelp1, Leng8, Lgals3, Lgalsl, Lgi2, Lgmn, Lgr4, Lhfpl3, Lhx8, Liat1, Lig4, Lim2, Lin9, Lipc, Lipf, Lipg, Liph, Lipi, Lipm,
Lipt1, Lipt2, Lman1, Lmnb1, Lnp1, Lnx1, LOC107987479, LOC112694756, Lonp2, LPA, Lpar2, Lpcat3, Lrch2, Lrp11, Lrr1, Lrrc18, Lrrc19, Lrrc41, Lrrc58, Lrrtm3, Lrrtm4, Lsm8, Ltn1, Lum, Ly6g5c,
Ly6l, LY6S, Ly86, Ly9, Lyg2, Lyrm2, Lyst, Lyve1, Lztr1, Lzts1, M1ap, Magea10, Mageb16, Mageb18, Mageb5, MAGEC3, Magix, Magohb, Magt1, Man1a, Manbal, Mansc1, Map7, Mapk10, Mapk14,
Mapk1ip1l, Mapre2, Marcks, Mars1, Mars2, Mbd3l1, Mbip, Mblac1, Mbnl1, Mbnl2, Mbnl3, Mboat4, Mc2r, Mc3r, Mcemp1, Mcmdc2, Mcoln1, Mdc1, Mdfic2, Mdh1b, Mdm4, Med10, Med12, Med23, Med24,
Med8, Med9, Mef2b, Mei4, Meikin, Melk, Metrn, Metrnl, Mettl14, Mettl15, METTL2B, Mfap5, Mgam2-ps, Mgat4c, Mgat5, Mgp, Mib1, Mical1, Micu1, Micu2, Micu3, Miga1, Minar2, Mindy4, Mindy4b-ps,
Mink1, Mipep, Mipol1, Mkrn2, Mlh3, Mlkl, Mmd2, Mmp12, Mmp13, Mmp19, Mmp25, Mmp27, Mmp3, Mmp7, Mmrn1, Mogat2, Mon2, MORC2, Mospd2, Mpc1l, Mphosph8, Mpz, Mpzl1, Mpzl3, Mrap,
Mrgprd, Mrgprx1, Mrm3, Mrnip, Mroh7, Mroh9, Mrpl1, Mrpl13, Mrpl16, Mrpl30, Mrpl32, Mrpl35, Mrpl4, Mrpl40, Mrpl41, Mrpl44, Mrpl54, Mrps10, Mrps14, Mrps2, Mrps34, Mrps35, Mrs2, Ms4a12, Ms4a5,
MS4A6A, Ms4a8a, Msantd5, Msh5, Msn, Msr1, Msrb2, Mt3, Mtap, Mtbp, Mtcl3, Mterf1a, Mterf2, Mterf3, Mthfd2, Mtmr10, Mtmr2, Mtmr3, Mtnr1a, Mtpap, Mtrr, Mtx3, Muc19, Muc20, Mug2,
Mul1, Musk, Mybpc1, Myh10, Myh13, Myh15, Myh8, Myo1e, Myo5c, Mzb1, N4bp2l1, Naalad2, Nadk2, Naf1, Naglu, Nanog, Nap1l5, Napg, Nbdy, Ncbp1, Ncstn, Ndc1, Ndel1, Ndrg2, Ndst3,
Ndufb11, Ndufb2, Nectin3, Nedd1, Nek3, Neurod2, Neurod6, Nexn, Nfat5, Nfkbie, Nfyc, Nhlh2, Nicn1, Nicol1, Nipal1, Nipsnap3a, Nisch, Nkiras1, Nlrp12, Nlrp14, Nlrp4e, Nlrp5, Nlrp6, Nlrp9b, Nme6,
Nme7, Nmnat2, Nms, Nnt, Nodal, Nop58, Nosip, Nox1, Nox3, Npat, Nphp1, Nppa, Npr2, Nr1i3, Nr2c2, Nr2c2ap, Nr5a2, Nras, Nrip2, Nrm, Nsa2, Nsfl1c, Nsmce2, Nsmf, Nsun3,
Nthl1, Nudcd2, Nudt17, Nudt19, Nuf2, Nup107, Nup133, Nup160, Nup210l, Nupr1, Nutf2, Nvl, Nxt2, Oas1b, Oasl2, Ocel1, Odad2, Odad3, Odaph, Ogdhl, Ogfrl1, Ogn, Ola1, Olfml1, Olig3,
Omd, Omg, Oosp1, OPN1MW3, Opn5, Oprk1, Or10a2, Or10a3, Or10a4, Or10ad1, OR10AG1, Or10c1, Or10d3, Or10g3, Or10g6, Or10g9, OR10H2, OR10H3, Or10j5, Or10q1, Or10w1, Or10x1, Or10z1, Or11g2, Or11h4,
Or11h7, OR11L1, OR12D3, Or13a1, Or13d1, OR13F1, Or13g1, OR14A2, OR14C36, Or14j1, Or1b1, Or1j4, Or1m1, Or1n1, Or1q1, Or1s2, OR2A1, Or2a14, Or2a25, OR2A4, Or2ag2, OR2AJ1, OR2AK2, OR2AP1, Or2b6,
Or2d2, Or2f2, Or2h1, Or2i1, OR2J2, Or2k2, Or2l13, OR2L8, Or2t1, OR2T5, OR2T7, Or2v1, Or2v2, Or2w1, Or2w3, Or2y1, Or3a1, Or4a15, OR4A16, Or4a47, Or4b1, Or4c11, Or4c12, Or4c15, OR4C16,
OR4C46, Or4d10, Or4d2, Or4d6, Or4e1, Or4f17, OR4F29, Or4k1, Or4k15, Or4k2, Or4l1, Or4n5, Or4p4, Or4q3, Or4s2, OR4X2, Or51b4, Or51b6, Or51f1, Or51g2, Or51i1, Or51l1, Or51m1, Or51q1, OR51T1,
OR51V1, Or52a5, Or52b2, Or52e2, Or52e4, OR52E6, Or52h1, Or52k2, Or52n2, Or52n4, Or52n5, Or52r1, Or56a3, Or56a4, Or56b1, Or56b2, OR56B4, OR5A2, OR5AC2, Or5al1, Or5an1, Or5ar1, Or5as1, Or5b12, OR5B2,
Or5b3, OR5BS1, Or5c1, Or5d14, Or5d18, Or5d3, OR5F1, OR5H15, Or5i1, OR5K2, Or5k3, OR5K4, OR5L1, OR5M1, Or5m11, Or5m3, Or5m8, Or5m9, OR5P2, OR5P3, OR5T2, OR5T3, OR5W2, Or6a2, Or6b3,
Or6c1, Or6c3, Or6c6, Or6c65, Or6c70, Or6c74, Or6c75, Or6c76, Or6n1, Or6n2, Or6s1, Or6x1, OR7A17, OR7D4, OR7E24, OR7G1, OR7G2, Or8b12, Or8b3, Or8b8, Or8d1, Or8d2, Or8d4, OR8G3, OR8G5,
OR8H3, Or8i2, Or8j3, Or8k3, OR8K5, Or8u3, Or9g4, Or9i1, Or9k2, Or9q2, Orai1, Ormdl1, Osgep, Osr1, Ostn, Otogl, Otol1, Otor, Otud6a, Otud7b, Oxgr1, P2ry1, P2ry12, Pabpc5, Pabpc6,
Pacs2, Pakap, Pam16, Pappa, Parp2, Parp9, Pasd1, Patl1, Pbk, Pcbd1, Pcbd2, Pcbp2, Pcdha1, Pcdha11, Pcdha2, Pcdha4, Pcdha5, Pcdha8, Pcdha9, Pcdhb12, Pcdhb13, Pcdhb15, Pcdhb16, Pcdhb2, Pcdhb3,
Pcdhb4, Pcdhb5, Pcdhb9, Pcdhga1, Pcdhga10, Pcdhga11, Pcdhga12, Pcdhga3, Pcdhga4, Pcdhga5, Pcdhga6, Pcdhga8, Pcdhgb1, Pcdhgb2, Pcdhgb4, Pcdhgb7, Pcnx1, Pcp4, Pcyt1b, Pdcd11, Pdcd2, Pdhx, Pdia4, Pdia6, Pdlim3,
Pdpr, Pdss1, Pdzd2, Pdzrn4, Pecam1, Pef1, Peli2, Pemt, Per1, Percc1, Pex13, Pex19, Pfn4, PGAM4, Pgghg, Pglyrp2, Pgm5, Pgr, Phactr1, Phex, Phf11, Phf23, Phgdh, Phka2, Phkg1,
Phox2b, Pi4k2b, Pias1, Pigc, Pigm, Pigs, Pigu, Pik3c3, Pik3cg, Pik3ip1, Pip5k1c, Pkhd1, Pkib, Pkmyt1, Pla1a, Pla2g1b, Plac1, Plac8, Plac8l1, Plau, Plcxd2, Plekhm3, Plet1, Plin1, Plin2,
Pln, Plp2, Plpp3, Plpp5, Plpp6, Plppr2, Plppr3, Plppr5, Plscr1, Plscr4, Plxna2, Plxna3, Pmaip1, Pmch, Pmel, Pmfbp1, Pmpcb, Pms1, Pnisr, Pno1, Pnpla2, Pnpla3, Pnpla8, Poc1b, Poc5,
Pofut3, Poglut2, Pola2, Poldip3, POLGARF, Poln, Polr1a, Polr1b, Polr1e, Polr1f, Polr3c, Polr3e, Polr3f, Pon3, Popdc3, Pot1a, Potefam1, Pou1f1, Pou2f3, Pou6f2, Pp2d1, PPAN-P2RY11, Pparg, Ppargc1a, Ppbp,
Ppef1, Ppid, Ppil4, Ppm1b, Ppm1j, Ppp1r15b, Ppp1r1c, PPP1R2B, Ppp1r37, Ppp1r42, Ppp6r2, Ppt1, Ppy, Pqbp1, PRAMEF7, Prdx1, Prdx2, Prdx5, Prex2, Prim2, Prkcsh, Prl, Prnp, Prorp, Proser3,
Prox1, Prph2, Prps1l1, Prr11, Prr14, Prr14l, Prr15, Prr18, PRR23B, Prr32, Prr5l, Prrx1, Prss2, Prss21, Cap1, Prune1, Prx, Psat1, Psd3, Pskh1, Psma2, Psma8, Psmb2, Psmb7, Psmb8,
Psmc3, Psmc6, Psmd13, Psmd14, Psmd4, Ptcd3, Ptdss1, Ptdss2, Ptgdr2, Ptger2, Ptprb, Ptprc, Ptprk, Ptprr, Ptrh2, Pus10, Pvr, Pwp1, Pwwp3b, Pxdn, Pxmp2, Pycr2, PYDC1, Pygb, Pzp2,
Qpctl, Qrfpr, Qtrt2, R3hdm2, Rab18, Rab30, Rab38, Rab39a, Rab3gap1, Rab44, Rab5a, Rab6a, Rabif, Rabl3, Racgap1, Rad17, Rad18, Rad21l, Rad9b, Raet1e, Ralyl, Ramac, Ramp2, Rap2b, Rapgef5,
Rarb, RASA4B, Rasef, Rasgrf2, Rasgrp4, Rbbp8, Rbbp9, Rbfa, Rbm12b1, Rbm17, Rbm19, Rbm28, Rbm4, Rbm41, Rbm6, Rbms2, RBMY1D, Rdh14, Rdh16, Rdh8, Rdx, Recql5, REG1B, Rell2, Rergl,
Resf1, Rfc2, Rfc4, Rfxank, Rgma, Rgs1, Rgs18, Rgs20, Rgs21, Rgsl1, Rhag, Rhbdd2, Rhbdf2, RHCE, Rhobtb1, Rhog, Rhot2, Rida, Rilpl2, Rassf4, Rint1, Riox2, Ripk2, Ripor2, Rlig1,
Rnaseh2a, RNASET2, Rnd3, RNF103-CHMP3, Rnf11, RNF113A, Rnf115, Rnf122, Rnf13, Rnf168, Rnf7, Rnpc3, Rora, Ros1, Rp9, Rpap1, Rpe65, Rpf1, Rpgrip1, Rpl10l, Rpl15, Rpl27, Rpl28, Rpl29, Rpl3,
Rpl35, Rpl35a, Rpl36a, Rpl38, Rplp1, Rplp2, Rprml, Rps19bp1, Rptn, Rpusd2, Rrad, Rragc, Rrm1, Rrp1b, Rrs1, Rsbn1l, Rsph4a, Rsrc2, Rtl3, Rtn2, Rtraf, Rubcn, Rubcnl, Rusf1, Rwdd3,
Rxfp1, Ryk, S100a3, S100a9, S100z, Sacm1l, Samd15, Samd8, Samd9l, Samsn1, Sap30bp, Sar1b, Sarnp, Sars2, Sass6, Satb2, Saxo5, Saxo6, Sc5d, Scamp2, Scand1, Scaper, Cd36, Scg2, Scin,
Scly, Scml2, Scn2a, Scn4a, Scn7a, Scn8a, Scoc, Scpppq1, Scrg1, Scrn2, Sdad1, Sdc1, Sdc4, Sdf2l1, Sdhd, Sec16b, Sec23a, Sec24a, Sec24c, Secisbp2, Sel1l, Sele, Selenbp1, Selenon, Selplg,
Sema3a, Sema3g, Sema6a, Sepsecs, Serac1, Serbp1, SERF1A, Serinc2, SERPINA3, SERPINB1, Serpinb11, Serpinb13, SERPINB3, Serpinb6a, Serpinb7, Serpinb9, Serpini2, Setd1b, Sf3a3, Sf3b5, Sfmbt1, Sft2d3, Sfxn1, Sgcz, Sgms2,
Sh2d1a, Sh2d4b, Sh3bgrl, Sh3bgrl2, Shisa3, Shisa5, Shld3, Shoc1, Siah3, Sil1, Sim1, Simc1, Sipa1l2, Siral2, Sirpb1a, Sirt7, Ska1, Ska2, Skida1, Skp1, Slc12a9, Slc14a2, Slc15a5, Slc16a3, Slc16a6,
Slc17a6, Slc19a1, Slc1a7, Slc22a14, Slc22a16, Slc22a6, Slc22a8, SLC22A9, Slc25a19, Slc25a26, Slc25a31, Slc25a38, Slc25a42, Slc26a8, Slc27a2, Slc28a2, Slc28a3, Slc29a1, Slc29a4, Slc30a3, Slc30a4, Slc35a1, Slc35a2, Slc38a1, Sat2,
Slc39a10, Slc48a1, Slc4a1ap, Slc5a8, SLC60A2, Slc6a5, Slc6a9, Slc7a2, Slc9a7, Slc9b1, Slc9b2, Slc9c1, SLC9C2, SLCO1A2, SLCO1B1, Slco1c1, Slco2a1, SLCO6A1, Slf1, SLFN12L, Slit3, Sltm, Slu7, Slx9, Smad5,
Smarca4, Smim18, Smim26, Smim31, Smim40, Smpdl3a, Smtn, Smu1, Snap25, Snapc2, Snca, Snd1, Snrnp35, Snrpd2, Snx16, Snx9, Socs6, Sod1, Xdh, Sostdc1, Sox4, Sox6, Sp8, Spag5, Spag6,
Spag7, Spam1, SPATA31F1, Spata31h1, Spata4, Spata7, Spats2l, Spcs3, Spef2, SPIN2B, Spink13, Spink14, Spink2, Spink4, Spink7, Spink8, SPINK9, Spmip6, Spon1, Spop, Sptbn2, Sptbn4, Sptlc3, Sptssb, Srarp,
Srek1ip1, Srfbp1, Srgap1, Srp19, Srpk2, Srsf12, Srsf4, Srsf6, Sry, Ssbp1, Ssbp2, Ssr2, Ssu72, SSX4B, St13, St3gal4, St3gal5, St7l, St8sia3, St8sia4, Stap1, Stard5, Steap3, Steap4, Stk24,
Stk26, Stk31, Stk4, Stradb, Strc, Strit1, Stx16, Stx18, Stx19, Stxbp5, Suclg1, Sucnr1, Suds3, Sulf1, Sult1b1, SULT1C4, Sult2a1, Sumf1, Supt3, Surf2, Susd6, Svopl, Svs3a, Swsap1, Syce1,
Syce2, Sycp3, Syde1, Syndig1, Syngr1, Synpo2, Syp, Syt12, Sytl2, Szt2, TAAR8, Taar9, Taf1a, Taf5, Taf9, Tafa2, Tagap, Tal1, Tank, Tars1, TAS2R10, TAS2R13, Tas2r139, TAS2R14, Tas2r142-ps5,
Tas2r146-ps1, TAS2R4, Tbc1d1, Tbc1d14, Tbc1d21, Tbc1d31, Tbc1d7, Tbc1d8b, Tbcb, Tbx22, Tbx6, Tcaim, Tcea3, Tceal9, Tcerg1, Tcf7l2, Tchhl1, Tcim, Tcp11l1, Tdo2, Tdrd12, Tdrd9, Tead2, Tecrl, Teddm1a,
Tenm4, Polk, Tespa1, Tex13d, Tex28, Tex50, Tfap2b, Tfeb, Tfec, Tfrc, Tgfbrap1, Thbs2, Thnsl2, Thoc2, Thoc5, Thsd8, Tie1, Timcc, Timm10, Timm17b, Timm22, Tktl2, Tldc2, Tlr1, Tlr4,
Tlr6, Tm4sf19, Tm4sf20, Tm4sf4, Tmco2, Tmco5a, Tmed2, Tmed9, Tmem115, Tmem116, Tmem120b, Tmem126a, Tmem128, Tmem156, Tmem167, Tmem184c, Tmem213, Tmem217b, Tmem230, Tmem236, Tmem248, Tmem26, Tmem260, Tmem35b, Tmem39a,
Tmem52, Tmem62, Tmem68, Tmem69, Tmem70, Tmem71, Tmem8b, Tmem94, Tmigd1, Tmod1, Tmppe, Tmprss11a, Tmprss11d, Tmprss11e, Tmprss11f, Tmprss15, Tmt1a, Tmx1, TNFRSF10D, Tnfrsf11b, Tnfrsf4, Tnfsf15, Tnfsf4, Tnks2, Tnrc18,
Tnrc6b, Top1, Top2a, Top3b, Tor1aip2, TP63, Tpd52l2, Tpgs1, Tpo, Tprg1, Tpst1, Tpte, Traf3ip2, Trak2, Tram1l1, Trappc13, Trdn, Trem2, Treml1, Trerf1, Trhr, Trim10, Trim2, Trim26, Trim28,
Trim38, Trim43b, Trim44, Trim5, Trim58, TRIM6-TRIM34, Trmu, Troap, Trpc7, Trpm8, Tsacc, Tsc2, Tsc22d4, Tsga13, Tshb, Tslp, Tspyl4, TSSK1B, Ttc22, Ttc29, Ttc33, Ttc8, Ttf1, Ttpa, Ttpal,
Ttr, TUBA3C, Tut1, Twf1, Twsg1, Txk, Txnl4a, Tyms, Tyr, Tyrp1, Uba5, Ube2a, Ube2c, Ube2q2, Ube2u, Ube2v2, Ube3a, Ubl5, Ubp1, Ubqlnl, Ubr3, Ubxn2b, Ubxn4, Ubxn8, Ufd1,
Ufsp2, Uggt1, Ugt1a7c, Ugt2a1, Ugt2a3, Ugt3a2, Unc80, Ung, Upf3a, Upk1b, Uprt, Uqcr11, Uqcrh, Ush2a, Usp2, Usp25, Usp28, Usp45, Usp50, Usp9y, Utp25, Uts2b, Uxt, Vac14, Vamp4,
Vapb, Vbp1, Vdr, Vegfd, Vkorc1, Vmp1, VN1R4, VN1R5, Vpreb1a, Vps25, Vps29, Vps36, Vps37c, Vps41, Vps72, Vsig1, Vsig8, Vtn, Vwa3b, Vwc2l, Vxn, Wasf2, Washc5, Wdfy1, Wdr11,
Wdr38, Wdr43, Wdr44, Wdr47, Wdr5b, Wdr62, Wdr73, Wee2, Wfdc11, Wnk3, Wrn, Wscd2, Xbp1, Xcl1, Xiap, Xk, Xpnpep3, Xrn1, Xrn2, Yars2, Yif1b, Yipf4, Yipf7, Ypel1, YY1AP1,
Zan, Zbbx, Zbtb17, Zbtb20, Zbtb24, Zbtb5, Zbtb7c, Zc3h7b, Zc3hc1, Zc4h2, Zcchc12, Zcchc13, Zdhhc7, Zfp146, Zfp148, Zfp2, Zfp217, Zfp239, Zfp260, Zfp281, Zfp30, Zfp322a, Zfp37, Zfp422, Zfp426,
Zfp46, Zfp541, Zfp608, Zfp750, Zfp770, Zfp775, Zfp786, Zfyve19, Zfyve27, Zic4, Zkscan5, Zkscan7, ZNF121, ZNF174, ZNF23, ZNF233, ZNF274, ZNF282, ZNF317, ZNF34, ZNF383, ZNF384, ZNF398, ZNF420, ZNF429,
ZNF475, ZNF483, ZNF510, ZNF519, ZNF558, ZNF605, ZNF606, ZNF623, ZNF648, ZNF724, ZNF780A, ZNF845, ZNF892, Znhit3, Zp3, Zpbp2, Zpld1, Zranb2, Zscan25, Zscan5b, Zswim8, Zw10, Zzz3

Set: HOXD13
